Organism: Mus musculus
Source: miEAA, miRTarBase mature

microRNAs (3):
mmu-miR-19b-3p, mmu-miR-541-5p, mmu-miR-301b-3p

microRNA set: Etv5
